Disease: ossifying fibroma
Species: Danio rerio
Database: Alliance of Genome Resources disease annotations
Description: A bone benign neoplasm that is located in the mouth and results in an overgrowth of gingival tissue due to irritation or trauma.
Identifier: DOID:180
Synonyms: fibro-osteoma; OSSIFYING FIBROMA OF THE JAW; Ossifying Fibromas
Parent terms: is a fibroma; is a bone benign neoplasm; is a Bone Tissue Neoplasms
Evidence codes: IEA electronic annotation

Associated genes (1):
- men1 (multiple endocrine neoplasia I): implicated via orthology, IEA based on Men1 (Mmu)
